negative regulation of protein localization to nucleus (GO:1900181)
Caenorhabditis elegans, WormEnrichr library Coexpression Predicted GO Biological Process 2018

Set type: genes predicted for the term from their co-expression with genes already linked to it

Genes (173):
abts-3 ace-2 acn-1 acy-3 aex-3 alg-1 apa-2 asd-2 atgp-1 B0198.3 bar-1 bicd-1 blmp-1 bug-1 C05C8.7 C14B9.2 C24A8.6 camt-1 catp-1 cebp-1 ceh-18 cfi-1 clp-4 cpna-1 cpna-5
daf-12 daf-19 daf-5 deb-1 dep-1 dlg-1 dlk-1 dpy-2 dpy-23 dre-1 dyc-1 dys-1 eef-1A.2 eff-1 efn-2 egl-10 egl-13 egl-15 egl-19 egl-30 egl-44 egl-8 eps-8 exc-5 exc-7
F43B10.1 F54D1.6 frm-3 gap-1 gbb-1 gid-2 gpb-1 grh-1 gsa-1 hda-4 hif-1 hlb-1 hlh-30 ikb-1 jac-1 jmjd-3.1 jph-1 jun-1 kcc-2 kin-1 kin-2 kin-20 kin-29 klc-2 ldb-1
let-4 let-653 let-756 let-805 lfe-2 lgc-39 lin-1 lin-14 lin-17 lin-2 lin-42 lin-59 lrch-1 mab-31 madd-2 mak-2 mbl-1 mca-2 meic-1 mig-10 mlk-1 mrp-1 mrp-2 myrf-1 myrf-2
ncr-1 nep-2 nhl-1 nhr-3 nhx-4 nipi-3 nlg-1 olrn-1 par-1 pat-12 pat-2 pde-4 pde-6 peb-1 plc-1 plx-2 pry-1 ptp-3 rbc-1 rgl-1 rig-6 rpm-1 rrc-1 sdpn-1 sek-1
sem-4 shn-1 slo-1 sma-9 snf-1 soc-2 spc-1 sup-37 syd-1 syg-1 syx-2 tag-343 tax-6 tmc-1 toca-1 tpa-1 tsp-14 tub-2 uig-1 unc-10 unc-103 unc-115 unc-13 unc-14 unc-18
unc-2 unc-36 unc-43 unc-44 unc-49 unc-51 unc-52 unc-53 unc-64 unc-68 unc-7 unc-70 unc-73 unc-82 unc-83 unc-9 vab-19 zag-1 ZC190.4 zfh-2 zip-2 zip-9 zoo-1
